Organism: Homo sapiens
Source: Harmonizome
curated annotations of genes with molecular functions

CRY1, CRY2 (DNA photolyase activity; Catalysis of the repair of a photoproduct resulting from ultraviolet irradiation of two adjacent pyrimidine residues in DNA. (Gene Ontology, GO_0003913))
SLC15A4, SLC38A3, SLC38A5, SLC7A1 (L-histidine transmembrane transporter activity; Catalysis of the transfer of L-histidine from one side of a membrane to the other. L-histidine is 2-amino-3-(1H-imidazol-4-yl)propanoic acid. (Gene Ontology, GO_0005290))
PRKCA, PRKCB (histone H3T6 kinase activity; Catalysis of the transfer of a phosphate group to the threonine-6 residue of the N-terminal tail of histone H3. (Gene Ontology, GO_0035403))
SLC22A1, SLC22A2, SLC22A3 (spermidine transmembrane transporter activity)
SIRT1, SIRT2, SIRT3, SIRT6, SIRT7 (NAD-dependent histone deacetylase activity; Catalysis of the reaction: histone N6-acetyl-L-lysine + H2O = histone L-lysine + acetate. This reaction requires the presence of NAD, and represents the removal of an acetyl group from a histone. (Gene Ontology, GO_0017136))
APMAP, CA1, CA2, PON1, PON2, PON3 (arylesterase activity; Catalysis of the reaction: a phenyl acetate + H2O = a phenol + acetate. (Gene Ontology, GO_0004064))
BLM, POT1, WRN (8-hydroxy-2'-deoxyguanosine DNA binding)
ABAT (succinate-semialdehyde dehydrogenase binding; Interacting selectively and non-covalently with succinate-semialdehyde dehydrogenase. (Gene Ontology, GO_0032145))
SLC37A4 (hexose phosphate transmembrane transporter activity; Catalysis of the transfer of hexose phosphate from one side of the membrane to the other. Hexose phosphates is any of a group of monophosphorylated aldoses with a chain of six carbon atoms in the molecule. (Gene Ontology, GO_0015119))
F2R, GP1BA (thrombin-activated receptor activity; Combining with thrombin to initiate a G-protein mediated change in cell activity. A G-protein is a signal transduction molecule that alternates between an inactive GDP-bound and an active GTP-bound state. (Gene Ontology, GO_0015057))
COQ2 (4-hydroxybenzoate decaprenyltransferase activity; Catalysis of the reaction: all-trans-decaprenyl diphosphate + 4-hydroxybenzoate = 3-decaprenyl-4-hydroxybenzoate + diphosphate. (Gene Ontology, GO_0002083))
PPP1R3E ([phosphorylase] phosphatase activity)
SLC50A1, SLC5A1, SLC5A2 (glucoside transmembrane transporter activity; Catalysis of the transfer of glucosides from one side of the membrane to the other. Glucosides are glycosides in which the sugar group is a glucose residue. (Gene Ontology, GO_0042947))
DNTT (DNA nucleotidylexotransferase activity; Catalysis of the reaction: deoxynucleoside triphosphate + DNA(n) = diphosphate + DNA(n+1). (Gene Ontology, GO_0003912))
GRHPR (glycerate dehydrogenase activity; Catalysis of the reaction: (R)-glycerate + NAD+ = hydroxypyruvate + NADH + H+. (Gene Ontology, GO_0008465))
GALK2, GCK, GK3 (glycerol kinase activity; Catalysis of the reaction: ATP + glycerol = sn-glycerol 3-phosphate + ADP + 2 H(+). (Gene Ontology, GO_0004370))
SLC1A4 (L-hydroxyproline transmembrane transporter activity; Catalysis of the transfer of L-hydroxyproline from one side of a membrane to the other. (Gene Ontology, GO_0034590))
ADAD1, ADAD2, ADAR, ADARB1, ADARB2 (double-stranded RNA adenosine deaminase activity; Catalysis of the reaction: adenosine + H2O = inosine + NH3, in a double-stranded RNA molecule. (Gene Ontology, GO_0003726))
SLC44A1, SLC44A2 (ethanolamine transmembrane transporter activity)
ALYREF, YBX1, YTHDF2 (C5-methylcytidine-containing RNA binding)
ADRA2C, ADRB1, APLP1, GRK2, UCHL1 (alpha-2A adrenergic receptor binding; Interacting selectively and non-covalently with an alpha-2A adrenergic receptor. (Gene Ontology, GO_0031694))
DYRK1A (histone H3T45 kinase activity)
EYA1, EYA2, EYA3 (histone phosphatase activity)
EYA1, EYA2, EYA3 (histone H2AXY142 phosphatase activity)
UFSP2 (deUFMylase activity; Catalysis of the hydrolysis of UFM1, a small ubiquitin-related modifier, from previously modified substrates. (Gene Ontology, GO_0071567))
L2HGDH (2-hydroxyglutarate dehydrogenase activity; Catalysis of the reaction: (S)-2-hydroxyglutarate + acceptor = 2-oxoglutarate + reduced acceptor. (Gene Ontology, GO_0047545))
AEN (DNA exonuclease activity; Catalysis of the sequential cleavage of mononucleotides from a free 5' or 3' terminus of a DNA molecule. (Gene Ontology, GO_0004529))
GRK2, GRK3, GRK5, GRK6 (beta-adrenergic receptor kinase activity; Catalysis of the reaction: ATP + beta-adrenergic receptor = ADP + phospho-beta-adrenergic receptor. (Gene Ontology, GO_0047696))
SMYD3 (histone H3K36 dimethyltransferase activity)
JAK2 (histone H3Y41 kinase activity; The modification of histone H3 by the addition of a phosphate group to a tyrosine residue at position 41 of the histone. (Gene Ontology, GO_0035401))

Collection: GO Molecular Function Annotations 2023
